# Angiodysplasia of intestine (without mention of hemorrhage)

Organism: Homo sapiens
Source: Enrichr library PheWeb 2019
Set type: genes mapped to variants associated with a trait
Resource: http://pheweb.sph.umich.edu/

Genes (15):
- ZNF107 (zinc finger protein 107)
- TBX3 (T-box transcription factor 3)
- DPP10 (dipeptidyl peptidase like 10)
- ZMYM2 (zinc finger MYM-type containing 2)
- RABGGTA (Rab geranylgeranyltransferase subunit alpha)
- SSC4D (scavenger receptor cysteine rich family member with 4 domains)
- CH25H (cholesterol 25-hydroxylase)
- SDC3 (syndecan 3)
- ADK (adenosine kinase)
- LSAMP (limbic system associated membrane protein)
- SUCLG2 (succinate-CoA ligase GDP-forming subunit beta)
- TYW1 (tRNA-yW synthesizing protein 1 homolog)
- TGM1 (transglutaminase 1)
- ABCA1 (ATP binding cassette subfamily A member 1)
- NKAIN1 (sodium/potassium transporting ATPase interacting 1)
